# decreased origin firing efficiency

Organism: Schizosaccharomyces pombe
Source: PomBase single-locus phenotype annotations

A regulation phenotype observed in the vegetative growth phase of the life cycle in which the probability that a DNA replication will initiate at a particular replication origin is lower than in wild type. In cells with decreased origin firing efficiency, genomic DNA replication initiates from fewer origins than wild type, and is completed in fewer, larger segments, than wild type.

Genes whose perturbation gives this phenotype (2):
- hsk1 (Dbf4(Dfp1)-dependent protein kinase Hsk1): hsk1-1312 (amino_acid_mutation, Not assayed or wild type, Other) PMID:18799612; hsk1-89 (amino_acid_mutation, Not assayed or wild type, Chromatin immunoprecipitation experiment) PMID:22024164
- mcl1 (DNA polymerase alpha accessory factor Mcl1): mcl1-1 (partial_amino_acid_deletion, Not assayed or wild type, gel electrophoresis) PMID:15643072

Identifier: FYPO:0001250
Synonyms: decreased origin firing efficiency during vegetative growth; reduced origin firing efficiency
Parent terms: is a abnormal regulation of mitotic DNA replication initiation
